phospholipase D activator activity
Xenopus tropicalis, Gene Ontology annotations

Binds to and increases the activity of the enzyme phospholipase D.

Identifier: GO:1990583
Parent terms: is a phospholipase activator activity
Aspect: molecular function
Evidence codes: ISS sequence or structural similarity

Genes annotated directly (1):
- arl1 (ARF like GTPase 1): enables, ISS
